Organism: Drosophila melanogaster
Source: FlyBase phenotype annotations (phenotypic class, or the anatomical structure affected)

Genes whose perturbation gives this phenotype (18):
- abd-A (abdominal A): abd-A<M1> PMID:1353440
- aos (argos): aos<257> PMID:8608867; aos<hs.PSa> PMID:8608867
- ato (atonal): ato<1> PMID:8917575
- btd (buttonhead): btd<XO> PMID:8892232; btd<XG> PMID:8892232; btd<XA> PMID:8892232
- drk (downstream of receptor kinase): drk<unspecified> PMID:9056779
- Egfr (Epidermal growth factor receptor): Egfr<f6> PMID:9056779
- gcm (glial cells missing): gcm<ΔP1> PMID:7553843
- hth (homothorax): hth<dtl-H321> PMID:8060613; hth<dtl-J186> PMID:8060613
- insc (inscuteable): insc<3> PMID:7615665
- lola (longitudinals lacking): lola<2B13> PMID:8050351; lola<5D2> PMID:8050351
- Nrg (Neuroglian): Nrg<l10> (heat sensitive) PMID:9058324
- pnt (pointed): pnt<07825Δ78> PMID:9056779
- Ras85D (Ras oncogene at 85D): Ras85D<e2F> PMID:9056779
- rho (rhomboid): rho<hs.PSt> PMID:9056779; rho<6> PMID:9056779; rho<6> PMID:8608867
- rib (ribbon): rib<1> PMID:9286684
- Sos (Son of sevenless): Sos<unspecified> PMID:9056779
- spi (spitz): spi<unspecified> PMID:9056779
- vvl (ventral veins lacking): vvl<H599> PMID:8060613; vvl<H76> PMID:8060613; vvl<M638> PMID:8060613

Phenotype: abdominal 7 lateral pentascolopidial chordotonal organ lch5
Any abdominal lateral pentascolopidial chordotonal organ lch5 (FBbt:00002831) that is part of some abdominal segment 7 (FBbt:00000028).
Identifier: FBbt:00002838
Parent terms: is a abdominal lateral pentascolopidial chordotonal organ lch5; part of larval abdominal segment 7
